positive regulation of long-term synaptic potentiation
Gallus gallus, Gene Ontology annotations

Any process that activates or increases the frequency, rate or extent of long-term synaptic potentiation.

Identifier: GO:1900273
Synonyms: up regulation of long-term synaptic potentiation; up-regulation of long-term synaptic potentiation; upregulation of long-term synaptic potentiation
Parent terms: is a positive regulation of synaptic transmission; is a regulation of long-term synaptic potentiation
Regulates: positively regulates long-term synaptic potentiation
Aspect: biological process
Evidence codes: IEA electronic annotation

Genes annotated directly: involved in, IEA (7):
- ADCY1 (adenylate cyclase 1)
- APP (amyloid beta precursor protein)
- EPHB2 (EPH receptor B2)
- IGSF11 (immunoglobulin superfamily member 11)
- LGMN (legumain)
- RELN (reelin)
- SQSTM1 (sequestosome 1)
